KDM2A (lysine demethylase 2A)
Homo sapiens, ChEA3 tissue library, heart

Content: genes co-expressed with the factor in samples of this tissue

Co-expressed genes (300):
DCAF12, DARS2, SPECC1L, PCYOX1L, ACTMAP, PER2, BCAN, PIR, PPIH, SPIRE2, MAML3, USP37, EXOC6, ZNF564, CASP5, PROSER1, RPL14P3, RPL5P27, UBE2L5, HEMGN, UBALD2, RPS6KA3, ALDH5A1, SVOP, CLSPN,
SHISA2, RP11-291L22.9, SMC2, CRTC3, GSPT1, ABCB7, MMADHC, ARFGAP1, DVL3, PUM2, FUT8, TAF10, PRR13, DNM1L, RBM25, AMOTL1, ALDH3B1, NUP93, POLR2J3, AMD1, UHMK1, LIMD1, SRSF10, NPM1P33, RPP14,
DMXL1, RERE, EPB41L3, UAP1, BRD3, H4C5, NSD2, LUC7L2, USP34, H1-4, RMND5A, SAT1, KDM5B, TMOD1, HRC, CENPF, HUWE1, ITPKB, WDR13, MIGA1, RPL7A, PHB2, HSPA8, NOP58, SKI,
R3HDM2, RABGGTB, RBPMS, MTCL2, ZCCHC14, DHX38, H2BC18, FAM193A, ZNF592, MARF1, GNL3, TVP23C, MAPK1, PHLDB1, RBMS2, PI4KA, ZNF532, RPSA, SEC16A, UBE3B, MIDEAS, KMT2B, SIK2, PHF12, CTDSP2,
NUP98, KMT2D, RPL32, EP400, GPATCH8, ANKRD11, ELP1, RBM23, CHD2, PRPF8, FLCN, SOCS7, NPLOC4, KANSL1, UBE4B, RUBCN, DNAH17, CPSF7, DYNC2I1, PCDHGB7, CIAO1, MLXIP, NPM1P17, KAT7, PIP4K2B,
UNK, INTS10, SLC35E2B, TAF4, SNRNP200, ZNF639, PHACTR4, ZNF318, RBM33, ASXL1, ARHGEF7, HTT, ACIN1, USP4, SLC11A2, SH3BP2, ARHGAP21, PRDM15, ERC1, TNRC6A, GRB10, NFATC1, MYO9B, PKNOX2, UBE2H,
AMBRA1, IKBKB, MZF1, ANKHD1-EIF4EBP3, RANBP10, NOM1, PLCG1, CACTIN, BAZ1B, TRIB2, LARP1, ARHGEF10, UBAP1L, DHX8, SQSTM1, N4BP1, RPL32P3, ZNF317, RAI1, TRMT10B, TNPO2, SCN3B, CIZ1, ADGRA3, ZXDC,
SPTAN1, USP7, CRLF3, TRAPPC10, PXK, IQCN, ETV3, CREBZF, POM121, BOD1L1, DIDO1, USP36, PHF2, CDK13, HERC2P9, GON4L, CWC25, GAK, TATDN2, SMYD4, ZNF587, ARHGEF11, SNX19, VPS39, DDX42,
PPIP5K1, HP1BP3, SMAD3, GOLPH3, PIP5K1A, OSBP, FAM120B, RREB1, AFTPH, CREB3L2, RPL11, MICAL3, NR2C2, CRCP, MSL1, ANAPC5, ZFYVE26, CDK5RAP2, CEP104, MAP3K12, PLEKHM1P1, WDR91, OGG1, TEP1, RNF216,
DUSP16, GFOD2, AFF4, SNX1, LUC7L, DNAH1, GARRE1, MTOR, BPTF, CDC16, NAB2, UBN1, FMNL3, PRRC2A, MBD1, GCN1, SLC9A1, PRDM10, BCL9L, MGRN1, POM121C, OGT, CDC42BPB, ARAP3, CDC73,
ARNT, MED1, CBFA2T2, SON, ZNF862, SYNRG, FOXJ2, RBM28, TMEM131, HINFP, RBSN, PPP3R1, QRICH2, CYREN, ARHGAP17, CSK, GATAD2B, KLC1, STAU1, SMG6, MED12, BRPF3, RPRD2, ZDHHC5, ABCC10,
ZSCAN22, MCL1, HDAC4, ATP11A, STAMBP, BICRAL, NOTCH1, ZZEF1, NUP188, FARP2, LRRC37A2, KLHDC4, PLAGL1, ATN1, BCL6, LMBR1L, LATS1, MUM1, NCOR2, ZNF496, CC2D2A, ATXN2, DCAF1, APPL2, SNW1
